Organism: Danio rerio
Source: Gene Ontology annotations
Aspect: biological process
Evidence codes: IBA biological aspect of ancestor; IEA electronic annotation; IGI genetic interaction; IMP mutant phenotype; ISS sequence or structural similarity

Genes annotated directly (16):
- drc1 (dynein regulatory complex subunit 1 homolog (Chlamydomonas)): involved in, IEA
- ift56 (intraflagellar transport 56): involved in, ISS
- cfap53 (cilia and flagella associated protein 53): acts upstream of or within, IMP PMID:39007638
- rsph9 (radial spoke head component 9): acts upstream of or within, IMP PMID:27687975 | involved in, IMP PMID:19200523; IEA; IBA
- dnaaf1: acts upstream of or within, IMP PMID:18385425 | involved in, IBA
- stk36 (serine/threonine kinase 36 (fused homolog, Drosophila)): acts upstream of or within, IMP PMID:19305393
- ccdc40 (coiled-coil domain 40 molecular ruler complex subunit): acts upstream of or within, IMP PMID:17576052; IMP PMID:21131974 | involved in, IEA; IBA
- dzip1 (DAZ interacting zinc finger protein 1): acts upstream of or within, IMP PMID:20014402
- cep41 (centrosomal protein 41): acts upstream of or within, IMP PMID:22246503
- cfap206 (cilia and flagella associated protein 206): involved in, ISS
- drc4 (dynein regulatory complex subunit 4): involved in, ISS; IBA
- cfap46 (cilia and flagella associated protein 46): involved in, IEA
- ttll6 (tubulin tyrosine ligase-like family, member 6): acts upstream of or within, IMP PMID:17761526; IGI with ZFIN:ZDB-MRPHLNO-110628-6, ZFIN:ZDB-MRPHLNO-110628-7 PMID:21262966; IMP PMID:22246503
- pierce1 (piercer of microtubule wall 1): involved in, IEA; ISS
- ttll3 (tubulin tyrosine ligase-like family, member 3): acts upstream of or within, IMP PMID:19531357; IGI with ZFIN:ZDB-MRPHLNO-110628-6, ZFIN:ZDB-MRPHLNO-110628-7 PMID:21262966 | involved in, IMP PMID:19531357; IBA
- tbc1d32 (TBC1 domain family, member 32): acts upstream of or within, IMP PMID:20159594

Genes annotated directly: involved in, IBA (6):
- cplane2 (ciliogenesis and planar polarity effector 2)
- jhy (junctional cadherin complex regulator)
- rp1l1a (rp1 like 1a)
- rp1l1b (rp1 like 1b)
- rsph4a (radial spoke head component 4A)
- spag16 (sperm associated antigen 16)

Further genes annotated to more specific terms (34):
drc2, dnai4, ruvbl1, odad4, pih1d2, meig1, clxn, cfap43, cfap157, dnah12, ttll1, pih1d1, ccdc39, lrrc23, cfap65, cep131, dnaaf10, ruvbl2, zmynd10, odad3, dnal1, dnaaf11, dnaaf3l, tpgs1, cfap20,
dnah7, dnai2b, daw1, spag1a, drc9, ttc12, dnah3, armc2, dnaaf2

GO term: axoneme assembly
The assembly and organization of an axoneme, the bundle of microtubules and associated proteins that forms the core of cilia (also called flagella) in eukaryotic cells and is responsible for their movements.
Identifier: GO:0035082
Synonyms: ciliary axoneme assembly; cilium axoneme assembly; flagellar axoneme assembly; flagellum axoneme assembly
Parent terms: is a microtubule bundle formation; is a cellular component assembly; part of cilium assembly
Child terms with annotated genes: sperm axoneme assembly (14); radial spoke assembly (2); axonemal dynein complex assembly (26); axonemal central apparatus assembly (1)
